Gene set: Warfarin
Species: Homo sapiens
Database: Enrichr library PhenGenI Association 2021
Set type: genes mapped to variants associated with a trait
Resource: https://www.ncbi.nlm.nih.gov/gap/phegeni

Genes (56):
ACTL8, ADGRB3, ADRA1B, ADRB3, ANKMY2, ATE1, ATP5PBP6, B3GAT2, C12orf42, C6orf118, CARTPT, CPA3, CXXC5, DNAJA1P4, DYNC1I1, FRK, FRY, GRIN2B, HCG17, IGSF21, KDM4C, KRT18P50, LINC00593, LINC01291, LINC01364,
LOC101054525, LOC285626, LYPLA1P3, MAN2A1, MANEA, MAP1B, MEGF11, MGAM, PGR, PSD2, QKI, RBM20, RNA5SP220, RNA5SP353, RNA5SP356, RNU4ATAC2P, RPL21P99, RPL7AP18, SEPTIN3, SLC45A1, SMC3, SMIM45, SMOC2, SV2B, SVIL,
TLE3, TRAPPC9, TRIM26, TRY-GTA12-1, UBQLN4P1, USP53
